Set: Mutations in Krebs Cycle Enzymes in Cancer
Species: Homo sapiens
Database: Enrichr library Elsevier Pathway Collection
Set type: genes taking part in a curated pathway
Resource: http://www.transgene.ru/disease-pathways/

Genes (24):
- ALKBH2 (alkB homolog 2, alpha-ketoglutarate dependent dioxygenase)
- ALKBH3 (alkB homolog 3, alpha-ketoglutarate dependent dioxygenase)
- DEPTOR (DEP domain containing MTOR interacting protein)
- EGLN1 (egl-9 family hypoxia inducible factor 1)
- EGLN3 (egl-9 family hypoxia inducible factor 3)
- EPAS1 (endothelial PAS domain protein 1)
- FH (fumarate hydratase)
- HIF1A (hypoxia inducible factor 1 subunit alpha)
- IDH1 (isocitrate dehydrogenase (NADP(+)) 1)
- IDH2 (isocitrate dehydrogenase (NADP(+)) 2)
- KDM4A (lysine demethylase 4A)
- KEAP1 (kelch like ECH associated protein 1)
- KIF1B (kinesin family member 1B)
- MTOR (mechanistic target of rapamycin kinase)
- NFE2L2 (NFE2 like bZIP transcription factor 2)
- SDHA (succinate dehydrogenase complex flavoprotein subunit A)
- SDHAF1 (succinate dehydrogenase complex assembly factor 1)
- SDHAF2 (succinate dehydrogenase complex assembly factor 2)
- SDHB (succinate dehydrogenase complex iron sulfur subunit B)
- SDHC (succinate dehydrogenase complex subunit C)
- SDHD (succinate dehydrogenase complex subunit D)
- TET1 (tet methylcytosine dioxygenase 1)
- TET2 (tet methylcytosine dioxygenase 2)
- TET3 (tet methylcytosine dioxygenase 3)
